Factor: BAHD1 (bromo adjacent homology domain containing 1)
Species: Homo sapiens
Database: GTRD 20.06
Method: at least one ChIP-seq meta-cluster of the factor in the promoter, -1000 to +100 bp from the transcription start site

Bound genes (52):
- SNAP91 (synaptosome associated protein 91)
- AKR1B1P1 (aldehyde reductase family 1 member B1 pseudogene 1)
- ENO1 (enolase 1)
- TMEM233 (transmembrane protein 233)
- PENK-AS1 (PENK antisense RNA 1)
- ENSG00000176222
- CHFR (checkpoint with forkhead and ring finger domains)
- ENO1-AS1 (ENO1 antisense RNA 1)
- AL670729.2
- AL672277.1
- ZNF227 (zinc finger protein 227)
- ENSG00000236269
- LINC01600 (long independently transcribed non-coding RNA 1600)
- SNAP25-AS1 (SNAP25 antisense RNA 1)
- MIR7-3HG (MIR7-3 host gene)
- OTOA (otoancorin)
- ENSG00000249486
- SERPINB13 (serpin family B member 13)
- ZNF75A (zinc finger protein 75A)
- RNF130 (ring finger protein 130)
- ENSG00000230311
- MTND2P29 (MT-ND2 pseudogene 29)
- ENSG00000253993
- ENSG00000205056
- PENK (proenkephalin)
- LOC124900473 (small nucleolar RNA SNORA51)
- ENSG00000196295
- LOC100129554 (thyroid hormone receptor interactor 4 pseudogene)
- LINC01717 (long independently transcribed non-coding RNA 1717)
- ENSG00000279894
- PRKAG2 (protein kinase AMP-activated non-catalytic subunit gamma 2)
- TSR3 (TSR3 ribosome maturation factor)
- RPL23AP55 (ribosomal protein L23a pseudogene 55)
- AL391988.1
- PIP5K1C (phosphatidylinositol-4-phosphate 5-kinase type 1 gamma)
- CYSLTR2 (cysteinyl leukotriene receptor 2)
- ZNF573 (zinc finger protein 573)
- TUBGCP5 (tubulin gamma complex component 5)
- CRAT37 (cervical cancer-associated transcript 37)
- ENSG00000283618
- Z82244.2
- LINC02133 (long independently transcribed non-coding RNA 2133)
- RPL35AP30 (ribosomal protein L35a pseudogene 30)
- ENSG00000240058
- ENSG00000243024
- MIR466 (microRNA 466)
- RHPN2 (rhophilin Rho GTPase binding protein 2)
- MIR7-3 (microRNA 7-3)
- H2BP8 (H2B histone pseudogene 8)
- RN7SL474P (RNA, 7SL, cytoplasmic 474, pseudogene)
- ENSG00000262316
- GNPTG (N-acetylglucosamine-1-phosphate transferase subunit gamma)
